Melanoma
Homo sapiens, miEAA, HMDD precursor

microRNAs (224):
hsa-mir-185, hsa-mir-488, hsa-mir-148b, hsa-mir-9-1, hsa-mir-141, hsa-mir-122, hsa-mir-365b, hsa-let-7c, hsa-mir-200c, hsa-mir-16-2, hsa-mir-182, hsa-mir-107, hsa-let-7i, hsa-mir-155, hsa-mir-301a, hsa-mir-330, hsa-mir-638, hsa-mir-484, hsa-mir-106a, hsa-mir-593, hsa-mir-221, hsa-mir-4291, hsa-mir-362, hsa-let-7a-5p, hsa-mir-16-1,
hsa-mir-34b, hsa-mir-124-1, hsa-mir-328, hsa-mir-142, hsa-mir-302d, hsa-mir-203a, hsa-mir-183, hsa-mir-210, hsa-mir-373, hsa-mir-296, hsa-mir-339, hsa-mir-513c, hsa-mir-98, hsa-mir-29b-1, hsa-mir-514a-1, hsa-mir-186, hsa-mir-214, hsa-mir-302b, hsa-mir-664a, hsa-mir-675, hsa-mir-215, hsa-mir-10b, hsa-mir-4286, hsa-mir-517a, hsa-mir-211,
hsa-mir-23a, hsa-mir-4317, hsa-mir-361, hsa-mir-21, hsa-mir-99a, hsa-mir-103a-2, hsa-mir-130b, hsa-mir-151a, hsa-mir-218-2, hsa-mir-509-3, hsa-let-7a-2, hsa-mir-1297, hsa-mir-19b-1, hsa-mir-1225, hsa-mir-510, hsa-mir-224, hsa-mir-199a-2, hsa-mir-30e, hsa-mir-34a, hsa-mir-181a-1, hsa-mir-432, hsa-let-7a-3, hsa-mir-7-1, hsa-mir-99b, hsa-mir-1260a,
hsa-mir-507, hsa-mir-486-1, hsa-mir-196a-1, hsa-mir-542, hsa-let-7f-1, hsa-mir-30a, hsa-mir-520c, hsa-mir-625, hsa-mir-204, hsa-mir-365a, hsa-let-7a-1, hsa-mir-92a-1, hsa-mir-218-1, hsa-mir-200b, hsa-mir-149, hsa-mir-519b, hsa-mir-340, hsa-mir-26b, hsa-mir-19a, hsa-mir-29a, hsa-let-7e, hsa-mir-34c, hsa-mir-506, hsa-mir-574, hsa-mir-550a-1,
hsa-mir-193b, hsa-mir-197, hsa-mir-576, hsa-mir-145, hsa-mir-1246, hsa-mir-143, hsa-mir-132, hsa-mir-216a, hsa-mir-138-2, hsa-mir-195, hsa-mir-9-3, hsa-mir-26a-1, hsa-mir-452, hsa-mir-518e, hsa-mir-4487, hsa-mir-650, hsa-mir-375, hsa-mir-637, hsa-mir-933, hsa-mir-223, hsa-mir-338, hsa-mir-205, hsa-mir-148a, hsa-mir-17, hsa-mir-4706,
hsa-mir-367, hsa-mir-766, hsa-mir-18a, hsa-mir-146a, hsa-mir-513b, hsa-mir-634, hsa-mir-621, hsa-mir-150, hsa-mir-646, hsa-mir-24-1, hsa-mir-424, hsa-mir-513a-2, hsa-mir-15a, hsa-mir-93, hsa-mir-191, hsa-mir-524, hsa-mir-126, hsa-mir-493, hsa-mir-4731, hsa-mir-219a-1, hsa-mir-663a, hsa-mir-378a, hsa-let-7d, hsa-mir-23b, hsa-mir-429,
hsa-mir-153-2, hsa-mir-455, hsa-mir-9-2, hsa-mir-3663, hsa-mir-106b, hsa-mir-302a, hsa-mir-146b, hsa-mir-135b, hsa-mir-193a, hsa-mir-501, hsa-mir-200a, hsa-mir-181a-2, hsa-mir-7-3, hsa-mir-4324, hsa-mir-30d, hsa-mir-769, hsa-mir-584, hsa-mir-513a-1, hsa-mir-144, hsa-mir-134, hsa-mir-26a-2, hsa-mir-383, hsa-mir-302c, hsa-mir-125b-2, hsa-mir-137,
hsa-mir-196a-2, hsa-mir-20b, hsa-let-7g, hsa-mir-133a-2, hsa-mir-15b, hsa-mir-33a, hsa-mir-4633, hsa-let-7f-2, hsa-mir-767, hsa-mir-508, hsa-mir-451a, hsa-mir-320a, hsa-mir-514a-2, hsa-mir-30b, hsa-mir-374b, hsa-mir-4281, hsa-mir-100, hsa-mir-25, hsa-mir-217, hsa-mir-222, hsa-mir-342, hsa-mir-22, hsa-mir-18b, hsa-mir-514a-3, hsa-mir-138-1,
hsa-mir-1249, hsa-let-7b, hsa-mir-532, hsa-mir-125a, hsa-mir-509-2, hsa-mir-125b-1, hsa-mir-124-3, hsa-mir-422a, hsa-mir-30c-1, hsa-mir-1-1, hsa-mir-29b-2, hsa-mir-124-2, hsa-mir-20a, hsa-mir-206, hsa-mir-31, hsa-mir-96, hsa-mir-33b, hsa-mir-550a-2, hsa-mir-199a-1, hsa-mir-509-1, hsa-mir-27b, hsa-mir-301b, hsa-mir-7-2, hsa-mir-194-1
